G2P Eye panel (part 3 of 4)
Homo sapiens, Gene2Phenotype (EMBL-EBI)

Genes, continued:
- KRT3: KRT3-related Meesmann corneal dystrophy (strong, monoallelic autosomal, dominant negative) PMID:16227835
- LAMA1: LAMA1-related cerebellar dysplasia with cysts with or without retinal dystrophy (definitive, biallelic autosomal, loss of function) PMID:25105227
- LAMB2: LAMB2-related Pierson syndrome (definitive, biallelic autosomal, loss of function) PMID:30778388; LAMB2-related nephrotic syndrome with or without ocular abnormalities (strong, biallelic autosomal, undetermined)
- LARGE1: LARGE1-related muscular dystrophy-dystroglycanopathy congenital with intellectual developmental disorder (definitive, biallelic autosomal, loss of function) PMID:17436019
- LCA5: LCA5-related Leber congenital amaurosis (definitive, biallelic autosomal, loss of function) PMID:23946133
- LCAT: LCAT-related fish-eye disease (definitive, biallelic autosomal, loss of function)
- LEMD2: LEMD2-related cataract, juvenile-onset (strong, biallelic autosomal, undetermined) PMID:26788539
- LIM2: LIM2-related cataract, multiple types (definitive, biallelic autosomal, undetermined) PMID:27814360
- LMX1B (LIM homeobox transcription factor 1 beta): LMX1B-related nail-patella syndrome (definitive, monoallelic autosomal, loss of function) PMID:18414507
- LONP1: LONP1-related CODAS syndrome (strong, biallelic autosomal, loss of function) PMID:25574826
- LOXHD1: LOXHD1-related late-onset fuchs corneal dystrophy (moderate, monoallelic autosomal, undetermined) PMID:22341973
- LRAT: LRAT-related Leber congenital amaurosis (strong, biallelic autosomal, loss of function)
- LRIT3: LRIT3-related complete congenital stationary night blindness (strong, biallelic autosomal, loss of function) PMID:23246293
- LRMDA: LRMDA-related albinism, oculocutaneous (strong, biallelic autosomal, loss of function) PMID:23395477
- LRP2: LRP2-related Donnai-Barrow syndrome (definitive, biallelic autosomal, loss of function) PMID:29388841
- LRP5: LRP5-related exudative vitreoretinopathy (definitive, monoallelic autosomal, loss of function) PMID:9831343; LRP5-related osteoporosis-pseudoglioma syndrome on a spectrum with FEVR with osteopenia (definitive, biallelic autosomal, loss of function) PMID:11719191
- LRPAP1: LRPAP1-related myopia, extreme (definitive, biallelic autosomal, loss of function) PMID:23830514
- LSS: LSS-related cataract (strong, biallelic autosomal, undetermined)
- LTBP2: LTBP2-related microspherophakia and/or megalocornea, with ectopia lentis and with or without secondary glaucoma (definitive, biallelic autosomal, loss of function) PMID:20617341
- LYST (lysosomal trafficking regulator): LYST-related  Chediak-Higashi syndrome (definitive, biallelic autosomal, loss of function) PMID:11857544
- LZTFL1: LZTFL1-related Bardet-Biedl syndrome (strong, biallelic autosomal, loss of function) PMID:22510444
- MAB21L1: MAB21L1-related cerebello-oculo-facio-genital syndrome (definitive, biallelic autosomal, loss of function) PMID:30487245
- MAB21L2: MAB21L2-related syndromic microphthalmia (definitive, biallelic autosomal, loss of function) PMID:26116559; MAB21L2-related syndromic microphthalmia (definitive, monoallelic autosomal, gain of function) PMID:24906020
- MAF: MAF-related cataract (definitive, monoallelic autosomal, undetermined) PMID:11772997; MAF-related cataracts, congenital, with sensorineural deafness, down syndrome-like facial appearance, short stature, and mental retardation (definitive, monoallelic autosomal, undetermined) PMID:25865493
- MAFB: MAFB-related Duane retraction syndrome (strong, monoallelic autosomal, loss of function); MAFB-related focal segmental glomerulosclerosis with Duane retraction syndrome (strong, monoallelic autosomal, undetermined) PMID:29779709; MAFB-related Duane retraction syndrome  (strong, monoallelic autosomal, dominant negative)
- MAK: MAK-related retinitis pigmentosa (definitive, biallelic autosomal, loss of function)
- MAN2B1: MAN2B1-related lysosomal alpha-mannosidosis (definitive, biallelic autosomal, loss of function) PMID:4358183
- MAPKAPK3: MAPKAPK3-related macular dystrophy, patterned (strong, monoallelic autosomal, undetermined) PMID:27474146
- MARK3: MARK3-related visual impairment and progressive phthisis bulbi (limited, biallelic autosomal, undetermined) PMID:29771303
- MCOLN1: MCOLN1-related mucolipidosis IV (definitive, biallelic autosomal, loss of function) PMID:10441585
- MERTK: MERTK-related retinitis pigmentosa (definitive, biallelic autosomal, loss of function)
- MFN2: MFN2-related hereditary motor and sensory neuropathy (definitive, monoallelic autosomal, undetermined); MFN2-related Charcot-Marie-Tooth disease, axonal (definitive, biallelic autosomal, undetermined)
- MFRP: MFRP-related nanophthalmos (definitive, biallelic autosomal, loss of function) PMID:17167404; MFRP-related non-syndromic retinitis pigmenta (definitive, biallelic autosomal, undetermined) PMID:24474277
- MFSD6L: MFSD6L-related congenital cataract (limited, biallelic autosomal, undetermined) PMID:22935719
- MFSD8: MFSD8-related neuronal ceroid-lipofuscinosis (definitive, biallelic autosomal, loss of function) PMID:25227500
- MIP: MIP-related cataract, multiple types (definitive, monoallelic autosomal, dominant negative) PMID:11001937
- MIR184: MIR184-related keratoconus with cataract (EDICT syndrome) (definitive, monoallelic autosomal, undetermined) PMID:21996275
- MIR204 (microRNA 204): MIR204-related retinal dystrophy and iris coloboma with or without cataract (limited, monoallelic autosomal, undetermined)
- MITF: MITF-related Tietz syndrome (definitive, monoallelic autosomal, undetermined) PMID:8589691; MITF-related Waardenburg syndrome (definitive, monoallelic autosomal, loss of function) PMID:9158138; MITF-related coloboma, osteopetrosis, microphthalmia, macrocephaly, albinism, and deafness (COMMAD syndrome) (strong, biallelic autosomal, loss of function) PMID:27889061
- MKKS: MKKS-related Mckusick-Kaufman syndrome (definitive, biallelic autosomal, loss of function) PMID:10802661
- MKS1: MKS1-related Bardet-Biedl syndrome (definitive, biallelic autosomal, loss of function) PMID:17377820
- MMACHC: MMACHC-related methylmalonic aciduria and homocystinuria, cblC type (definitive, biallelic autosomal, loss of function) PMID:20631720
- MOCS1: MOCS1-related molybdenum cofactor deficiency (definitive, biallelic autosomal, loss of function)
- MOCS2: MOCS2-related molybdenum cofactor deficiency (definitive, biallelic autosomal, loss of function)
- MT-ATP6: MT-ATP6-related neuropathy, ataxia, retinitis pigmentosa syndrome (definitive, mitochondrial, undetermined)
- MT-ND1: MT-ND1-related Leber hereditary optic neuropathy (definitive, mitochondrial, undetermined) PMID:1928099
- MT-ND4: MT-ND4-related Leber hereditary optic neuropathy (definitive, mitochondrial, undetermined) PMID:3201231
- MT-ND5: MT-ND5-related Leber hereditary optic neuropathy (strong, mitochondrial, undetermined)
- MT-ND6: MT-ND6-related Leber hereditary optic neuropathy (strong, mitochondrial, undetermined)
- MTR: MTR-related methylcobalamin deficiency (definitive, biallelic autosomal, loss of function) PMID:9683607
- MTRFR: MTRFR-related combined oxidative phosphorylation deficiency (definitive, biallelic autosomal, loss of function) PMID:20598281
- MTTP: MTTP-related abetalipoproteinemia (definitive, biallelic autosomal, loss of function)
- MVK: MVK-related hyper-IgD syndrome (definitive, biallelic autosomal, loss of function) PMID:11313769; MVK-related mevalonic aciduria (definitive, biallelic autosomal, loss of function)
- MYF5 (myogenic factor 5): MYF5-related external ophthalmoplegia, rib, and vertebral anomalies (strong, biallelic autosomal, loss of function) PMID:29887215
- MYH9: MYH9-related macrothrombocytopenia and granulocyte inclusions with or without nephritis or sensorineural hearing loss (definitive, monoallelic autosomal, loss of function) PMID:25077172
- MYO7A: MYO7A-related Usher syndrome (definitive, biallelic autosomal, undetermined)
- MYOC (myocilin): MYOC-related juvenile open angle glaucoma (definitive, monoallelic autosomal, undetermined) PMID:18214788; MYOC-related glaucoma, primary open angle (definitive, monoallelic autosomal, loss of function) PMID:8513321
- MYRF: MYRF-related High hyperopia (strong, monoallelic autosomal, undetermined) PMID:31172260
- NAA10: NAA10-related Ogden syndrome (definitive, monoallelic X hemizygous, undetermined) PMID:21700266; NAA10-related syndromic microphthalmia (definitive, monoallelic X hemizygous, loss of function) PMID:24431331
- NACC1: NACC1-related infantile epilepsy, cataracts, and profound developmental delay (definitive, monoallelic autosomal, gain of function) PMID:28132692
- NBAS: NBAS-related short stature, optic nerve atrophy, and Pelger-Huet anomaly (strong, biallelic autosomal, undetermined) PMID:20577004
- NDP: NDP-related Norrie disease (definitive, monoallelic X hemizygous, loss of function) PMID:9382152; NDP-related exudative vitreoretinopathy (definitive, monoallelic X hemizygous, undetermined) PMID:27720678
- NDRG4: NDRG4-related achromatopsia (limited, biallelic autosomal, undetermined) PMID:29320387
- NDUFS2: NDUFS2-related non-syndromic hereditary optic neuropathy (strong, biallelic autosomal, loss of function) PMID:28031252; NDUFS2-related mitochondrial complex I deficiency (definitive, biallelic autosomal, loss of function) PMID:9585441
- NEK1: NEK1-related short rib-polydactyly syndrome (definitive, biallelic autosomal, loss of function)
- NEK2: NEK2-related retinitis pigmentosa (limited, biallelic autosomal, loss of function) PMID:24043777
- NEU1: NEU1-related sialidosis (definitive, biallelic autosomal, loss of function) PMID:11702224
- NF2: NF2-related schwannomatosis (definitive, monoallelic autosomal, loss of function) PMID:20930055
- NGLY1: NGLY1-related congenital disorder of deglycosylation (definitive, biallelic autosomal, loss of function) PMID:24651605
- NHS: NHS-related Nance-Horan syndrome (definitive, monoallelic X hemizygous, loss of function) PMID:458526
- NLRP1: NLRP1-related corneal intraepithelial dyskeratosis (limited, monoallelic autosomal, undetermined) PMID:23349227; NLRP1-related autoinflammation with arthritis and dyskeratosis (strong, biallelic autosomal, undetermined) PMID:27965258
- NMNAT1: NMNAT1-related Leber congenital amaurosis  (definitive, biallelic autosomal, loss of function) PMID:12734549
- NOD2: NOD2-related granulomatous synovitis with uveitis (definitive, monoallelic autosomal, gain of function) PMID:11528384
- NOTCH2: NOTCH2-related Hajdu-Cheney syndrome (definitive, monoallelic autosomal, gain of function) PMID:21378989; NOTCH2-related Alagille syndrome (strong, monoallelic autosomal, undetermined)
- NPHP1: NPHP1-related Joubert syndrome (definitive, biallelic autosomal, loss of function)
- NPHP3: NPHP3-related Senior-Loken syndrome (definitive, biallelic autosomal, undetermined)
- NPHP4: NPHP4-related Senior-Loken syndrome (definitive, biallelic autosomal, loss of function)
- NR2E3: NR2E3-related enhanced S-cone syndrome (definitive, biallelic autosomal, loss of function) PMID:10655056; NR2E3-related retinitis pigmentosa (definitive, monoallelic autosomal, undetermined) PMID:11071390
- NR2F1: NR2F1-related Bosch-Boonstra optic atrophy syndrome (definitive, biallelic autosomal, loss of function)
- NRL: NRL-related retinitis pigmentosa (definitive, monoallelic autosomal, undetermined) PMID:10192380; NRL-related retinal degeneration clumped pigment type (definitive, biallelic autosomal, loss of function) PMID:27732723
- NYX (nyctalopin): NYX-related congenital stationary night blindness (definitive, monoallelic X hemizygous, loss of function) PMID:16670814
- OAT: OAT-related gyrate atrophy of choroid and retina with or without ornithinemia (definitive, biallelic autosomal, loss of function)
- OCA2: OCA2-related oculocutaneous albinism (definitive, biallelic autosomal, loss of function) PMID:7920637
- OCRL: OCRL-related Lowe oculocerebrorenal syndrome (definitive, monoallelic X hemizygous, loss of function) PMID:9632163
- OFD1: OFD1-related Joubert syndrome (definitive, monoallelic X hemizygous, loss of function) PMID:16783569; OFD1-related retinitis pigmentosa (strong, monoallelic X hemizygous, undetermined)
- OPA1: OPA1-related optic atrophy (definitive, monoallelic autosomal, undetermined) PMID:7951248; OPA1-related optic atrophy plus syndrome (definitive, monoallelic autosomal, loss of function) PMID:15531309; OPA1-related Behr syndrome (strong, biallelic autosomal, loss of function) PMID:25012220
- OPA3: OPA3-related optic atrophy with cataract (definitive, monoallelic autosomal, undetermined) PMID:15342707; OPA3-related 3-methylglutaconic aciduria, type III (definitive, biallelic autosomal, loss of function) PMID:11668429
- OPN1LW: OPN1LW-related blue cone monochromacy (definitive, monoallelic X hemizygous, loss of function)
- OPN1MW: OPN1MW-related blue cone monochromacy (definitive, monoallelic X hemizygous, undetermined)
- OPTN: OPTN-related primary open angle glaucoma  (limited, monoallelic autosomal, undetermined) PMID:11834836
- OTX2: OTX2-related syndromic microphthalmia  (definitive, monoallelic autosomal, loss of function) PMID:19956411
- OVOL2: OVOL2-related corneal dystrophy, posterior polymorphous (definitive, monoallelic autosomal, undetermined) PMID:26749309
- P3H2: P3H2-related myopia, high, with cataract and vitreoretinal degeneration (strong, biallelic autosomal, loss of function) PMID:21885030
- P4HA2: P4HA2-related myopia (strong, monoallelic autosomal, undetermined) PMID:29364500
- PANK2: PANK2-related HARP syndrome (definitive, biallelic autosomal, loss of function) PMID:11479594
- PANK4: PANK4-related congenital cataract (limited, monoallelic autosomal, undetermined) PMID:30585370
- PAX2: PAX2-related papillorenal syndrome (definitive, monoallelic autosomal, loss of function) PMID:9760197
- PAX6: PAX6-related Peters anomaly (definitive, monoallelic autosomal, undetermined); PAX6-related aniridia (definitive, monoallelic autosomal, loss of function) PMID:7668281
- PCARE: PCARE-related retinitis pigmentosa (definitive, biallelic autosomal, loss of function) PMID:20398884
- PCDH15: PCDH15-related Usher syndrome (definitive, biallelic autosomal, loss of function)
- PCYT1A: PCYT1A-related spondylometaphyseal dysplasia with cone-rod dystrophy (definitive, biallelic autosomal, loss of function) PMID:24387990
- PDE6A (phosphodiesterase 6A): PDE6A-related retinitis pigmentosa (definitive, biallelic autosomal, loss of function)
- PDE6B: PDE6B-related night blindness, congenital stationary (strong, monoallelic autosomal, gain of function) PMID:24760071; PDE6B-related retinitis pigmentosa (definitive, biallelic autosomal, loss of function)
- PDE6C: PDE6C-related cone dystrophy (definitive, biallelic autosomal, loss of function)
- PDE6D: PDE6D-related Joubert syndrome (limited, biallelic autosomal, loss of function) PMID:24166846
- PDE6G: PDE6G-related retinitis pigmentosa (definitive, biallelic autosomal, loss of function) PMID:20655036
- PDE6H: PDE6H-related achromatopsia (strong, biallelic autosomal, loss of function) PMID:27472364; PDE6H-related retinal cone dystrophy (strong, biallelic autosomal, undetermined) PMID:15629837
- PDZD7 (PDZ domain containing 7): PDZD7-related Usher syndrome, GPR98/PDZD7 digenic (strong, biallelic autosomal, loss of function) PMID:20440071
- PET100: PET100-related mitochondrial complex IV deficiency (strong, biallelic autosomal, loss of function)
- PEX1: PEX1-related peroxisome biogenesis disorder (definitive, biallelic autosomal, loss of function) PMID:9398847
- PEX10: PEX10-related peroxisome biogenesis disorder 6B (definitive, biallelic autosomal, loss of function)
- PEX11B: PEX11B-related peroxisome biogenesis disorder 14B (definitive, biallelic autosomal, loss of function) PMID:28129423
- PEX12: PEX12-related peroxisome biogenesis disorder 3B (definitive, biallelic autosomal, loss of function)
- PEX13: PEX13-related peroxisome biogenesis disorder 11B (definitive, biallelic autosomal, loss of function)
- PEX14: PEX14-related peroxisome biogenesis disorder 13A (Zellweger)  (definitive, biallelic autosomal, loss of function)
- PEX16: PEX16-related peroxisome biogenesis disorder 8B (definitive, biallelic autosomal, loss of function)
- PEX19 (peroxisomal biogenesis factor 19): PEX19-related peroxisome biogenesis disorder (definitive, biallelic autosomal, loss of function)
- PEX2: PEX2-related peroxisome biogenesis disorder 5B (definitive, biallelic autosomal, loss of function)
- PEX26: PEX26-related peroxisome biogenesis disorder 7B (definitive, biallelic autosomal, loss of function)
- PEX3: PEX3-related peroxisome biogenesis disorder (definitive, biallelic autosomal, loss of function); PEX3-related peroxisome biogenesis disorder 10B (strong, biallelic autosomal, undetermined) PMID:27557811
- PEX5: PEX5-related peroxisome biogenesis disorder 2B (definitive, biallelic autosomal, loss of function) PMID:26220973
- PEX6: PEX6-related peroxisome biogenesis disorder 4B (definitive, biallelic autosomal, loss of function) PMID:26387595
- PEX7 (peroxisomal biogenesis factor 7): PEX7-related rhizomelic chondrodysplasia punctata (definitive, biallelic autosomal, loss of function)
- PGK1: PGK1-related phosphoglycerate kinase 1 deficiency (definitive, monoallelic X hemizygous, loss of function) PMID:19157875
- PHOX2A: PHOX2A-related fibrosis of extraocular muscles, congenital (strong, biallelic autosomal, loss of function) PMID:11600883
- PHYH: PHYH-related Refsum disease (definitive, biallelic autosomal, loss of function) PMID:9326939
- PIGA (phosphatidylinositol glycan anchor biosynthesis class A): PIGA-related multiple congenital anomalies-hypotonia-seizures syndrome (definitive, monoallelic X hemizygous, loss of function) PMID:22305531
- PIGL: PIGL-related coloboma, congenital heart disease, ichthyosiform dermatosis, impaired intellectual development, and ear anomalies syndrome (CHIME) (definitive, biallelic autosomal, loss of function) PMID:22444671
- PIGN: PIGN-related multiple congenital anomalies-hypotonia-seizures syndrome (definitive, biallelic autosomal, loss of function) PMID:21493957
- PIK3R1: PIK3R1-related SHORT syndrome (definitive, monoallelic autosomal, undetermined) PMID:23810378
- PIKFYVE (phosphoinositide kinase, FYVE-type zinc finger containing): PIKFYVE-related fleck corneal dystrophy (definitive, monoallelic autosomal, loss of function) PMID:12607114
- PITPNM3: PITPNM3-related cone-rod dystrophy  (limited, monoallelic autosomal, undetermined)
- PITX2 (paired like homeodomain 2): PITX2-related ring dermoid of cornea (strong, monoallelic autosomal, undetermined) PMID:15591271; PITX2-related anterior segment dysgenesis  (definitive, monoallelic autosomal, loss of function)
- PITX3: PITX3-related anterior segment mesenchymal dysgenesis (definitive, monoallelic autosomal, loss of function) PMID:15286169; PITX3-related cataract, multiple types (definitive, monoallelic autosomal, undetermined)
- PLA2G5: PLA2G5-related fleck retina, familial benign (definitive, biallelic autosomal, loss of function) PMID:22137173
- PLCB3: PLCB3-related spondylometaphyseal dysplasia associated with corneal dystrophy and developmental delay (SMDCD) (limited, biallelic autosomal, loss of function) PMID:29122926
- PLK4: PLK4-related microcephaly, growth failure and retinopathy (definitive, biallelic autosomal, loss of function) PMID:25344692
- PLOD1: PLOD1-related Ehlers-Danlos syndrome, kyphoscoliotic type (definitive, biallelic autosomal, loss of function) PMID:8163671
- PLXND1: PLXND1-related Moebius syndrome (limited, monoallelic autosomal, undetermined) PMID:26068067
- PMM2: PMM2-related congenital disorder of glycosylation (definitive, biallelic autosomal, loss of function) PMID:11916319
- PNPLA6: PNPLA6-related Boucher-Neuhauser syndrome (definitive, biallelic autosomal, loss of function) PMID:25480986
- POC1B: POC1B-related cone-rod dystrophy (definitive, biallelic autosomal, loss of function) PMID:25018096
- POLG: POLG-related mitochondrial DNA depletion syndrome, Alpers type (definitive, biallelic autosomal, undetermined); POLG-related mitochondrial ataxia syndrome (definitive, biallelic autosomal, loss of function); POLG-related progressive external ophthalmoplegia (definitive, monoallelic autosomal, undetermined)
- POMGNT1 (protein O-linked mannose N-acetylglucosaminyltransferase 1 (beta 1,2-)): POMGNT1-related muscular dystrophy-dystroglycanopathy congenital with intellectual developmental disorder, type B, 3 (definitive, biallelic autosomal, loss of function) PMID:27391550
- POMT1 (protein O-mannosyltransferase 1): POMT1-related muscular dystrophy-dystroglycanopathy congenital with brain and eye anomalies (definitive, biallelic autosomal, loss of function) PMID:15037715
- POMT2: POMT2-related muscular dystrophy-dystroglycanopathy congenital with brain and eye anomalies (definitive, biallelic autosomal, loss of function) PMID:19299310
- PORCN: PORCN-related focal dermal hypoplasia (definitive, monoallelic X heterozygous, loss of function) PMID:17546030
- PPT1: PPT1-related neuronal ceroid lipofuscinosis (definitive, biallelic autosomal, loss of function)
- PQBP1: PQBP1-related Renpenning syndrome (definitive, monoallelic X hemizygous, loss of function) PMID:16740914
- PRCD: PRCD-related retinitis pigmentosa (definitive, biallelic autosomal, loss of function) PMID:16938425
- PRDM13: PRDM13-related North Carolina macular dystrophy (definitive, monoallelic autosomal, undetermined) PMID:28973654
- PRDM5: PRDM5-related Brittle cornea syndrome (definitive, biallelic autosomal, loss of function) PMID:21664999; PRDM5-related Axenfeld-Rieger syndrome (limited, monoallelic autosomal, undetermined) PMID:26489929
- PROM1: PROM1-related retinitis pigmentosa (definitive, biallelic autosomal, loss of function); PROM1-related macular dystrophy (definitive, monoallelic autosomal, undetermined) PMID:20393116
- PRPF3: PRPF3-related retinitis pigmentosa (definitive, monoallelic autosomal, undetermined)
- PRPF31: PRPF31-related retinitis pigmentosa (definitive, monoallelic autosomal, loss of function)
- PRPF4: PRPF4-related retinitis pigmentosa (definitive, monoallelic autosomal, loss of function)
- PRPF6: PRPF6-related retinitis pigmentosa (limited, monoallelic autosomal, undetermined) PMID:21549338
- PRPF8: PRPF8-related retinitis pigmentosa (definitive, monoallelic autosomal, undetermined); PRPF8-related glaucoma (limited, monoallelic autosomal, undetermined) PMID:28707069
- PRPH2: PRPH2-related Leber congenital amaurosis (definitive, biallelic autosomal, loss of function) PMID:26061163; PRPH2-related retinitis pigmentosa (definitive, biallelic autosomal, undetermined) PMID:23105016; PRPH2-related macular dystrophy (definitive, monoallelic autosomal, undetermined)
- PRPS1: PRPS1-related Arts syndrome (definitive, monoallelic X hemizygous, loss of function); PRPS1-related retinal dystrophy (definitive, monoallelic X heterozygous, undetermined) PMID:28967191
- PRR12: PRR12-related intellectual disability and iris abnormalities (strong, monoallelic autosomal, loss of function) PMID:29556724
- PRSS56: PRSS56-related microphthalmia (definitive, biallelic autosomal, loss of function) PMID:21397065
- PTCH1: PTCH1-related Gorlin syndrome (basal cell nevus syndrome) (definitive, monoallelic autosomal, loss of function) PMID:22572734
- PTEN: PTEN-related Lhermitte-Duclos disease (definitive, monoallelic autosomal, loss of function) PMID:9832032
